cellular response to nitrosative stress
Escherichia coli K-12, Gene Ontology annotations

Any process that results in a change in state or activity of a cell (in terms of movement, secretion, enzyme production, gene expression, etc.) as a result of a nitrosative stress stimulus. Nitrosative stress is a state often resulting from exposure to high levels of nitric oxide (NO) or the highly reactive oxidant peroxynitrite, which is produced following interaction of NO with superoxide anions.

Identifier: GO:0071500
Parent terms: is a response to nitrosative stress; is a cellular response to chemical stress
Aspect: biological process
Evidence codes: IBA biological aspect of ancestor

Genes annotated directly (1):
- hmp (nitric oxide dioxygenase): involved in, IBA
